long QT syndrome 16
Homo sapiens, Alliance of Genome Resources disease annotations

A long QT syndrome characterized by perinatal onset of markedly prolonged corrected QT (QTc) interval, 2:1 atrioventricular (AV) block, and bradycardia or ventricular tachycardia (torsades de pointes) that has material basis in heterozygous mutation in the CALM3 gene on chromosome 19q13.32. Syncope, cardiac arrest, and sudden death are common.

Identifier: DOID:0070533
Synonyms: CALM3-RELATED CONDITION; LQT16
Parent terms: is a autosomal dominant disease; is a catecholaminergic polymorphic ventricular tachycardia; is a long QT syndrome
Evidence codes: IAGP association of genotype and phenotype

Associated genes (1):
- CALM3 (calmodulin 3): implicated, IAGP
